Set: H4K20me1 A549 hg19
Species: Homo sapiens
Database: Enrichr library ENCODE Histone Modifications 2015
Set type: genes marked by a histone modification in a cell type, from ChIP-seq
Resource: http://genome.ucsc.edu/ENCODE/downloads.html

Genes (1999):
SCARNA20, DNPEP, LOC100507178, NOXO1, SEPTIN3, SCARNA27, NECAB1, PRPF39, TIMCC, RPS20, H2AC17, MIR494, SNORA23, NDUFA8, BLM, SNAPC4, SNORD57, YAF2, SNORD1A, BCL7B, CENPV, KREMEN2, LINC00515, ETFDH, TRIOBP,
PIGP, UBQLN4, NEUROD1, PPFIA4, DRAP1, FBXO9, EGLN3, PIK3R2, TMEM179B, CPNE5, S100A14, DIPK1C, SLC25A33, NDEL1, NMUR1, EOMES, GPR149, NDUFB4, STIP1, SLC26A5, SEC14L5, PLK3, SNORD11, FOXP2, PI4K2A,
SORBS1, GART, TMEM52, LOC100505666, UBAP1, YRDC, APPL1, AUP1, MIR663A, RNU4ATAC, DOC2B, PLXNB2, SCARNA3, C3orf80, MIR3605, RUFY2, LOC100133612, DNAAF2, FAM43A, ZDHHC20, FGF19, NKAIN1, SOX9, ADAMTS15, CYTH4,
EPHA7, C1QL1, DOC2GP, XKR7, HMGB2, ABHD15, MCM3AP, AP4M1, TUT4, MPP1, MSX1, NKX6-2, MIR24-2, SSR2, GPR158, SLC8A3, MIR27A, SYT15, SMIM7, EME1, CCDC71L, CPED1, MIR4534, SUZ12, CHAMP1,
RAD17, MIR4686, ATOSA, STMN2, COBLL1, SNW1, KIF26A, FBLL1, SAMD1, NMNAT2, ZBTB45, ZBTB11, ITSN2, SNORD38B, LOC645355, FRG1, PHOSPHO1, KCNJ13, FABP3, SLC46A2, RAPH1, ARMH4, LHB, NFYA, PRMT7,
S1PR1, KIF26B, RERG, SNORD5, GIGYF2, PIEZO2, ZMYND15, SNORD97, SSTR2, LOC100128811, SHISAL2B, KIF1A, HPCAL4, MAB21L4, SPTSSB, ST3GAL2, TOMM6, AP1S3, MIR4298, NTAN1, LOC100289019, PDE1B, SP5, RIPK1, DISC1,
NPPC, MIR153-2, MIR210, DENND10, JPT2, TMEM229A, ZBTB18, SNORA16A, KANK2, PSME3, TMEM243, CITED1, ZNF276, MECOM, DBX1, SERF2, MIR4657, VAMP2, GIMAP8, VPS18, RGS10, RIPPLY2, INSRR, BICDL2, ID2,
ECT2, STRA13, EIF4EBP2, GAL, CPSF1, MIR3913-2, PIGS, SCARF1, ZC3H10, PTPN23, FLT3LG, C19orf12, GLRX, DHPS, ARPC4, RIPOR2, TGFA, PRKD1, KLF10, MIR26B, SNORD102, PEDS1-UBE2V1, FZD8, H2AC19, GRID2,
CASK, PDPK1, SOD1, SNORA67, HDAC10, RSAD1, PDGFRB, CYP46A1, SNORD11B, GLIS3, ZMAT2, MIR103B1, FBXO46, KCNMB4, ZEB1-AS1, LOC100287177, SNORD52, BCAR3, MSRB1, SDC4, GLB1, SPSB4, PROK2, FAM24A, GSG1L,
IGFBP2, RGS8, AARSD1, UBN1, ASCL1, SMIM10L2B, DCAF13, PALM2AKAP2, CTRB2, QDPR, MIR4426, CRACR2B, FARP2, THAP5, CNR1, TUBGCP6, IGSF3, C11orf96, SNORD33, NDST2, PNPLA3, TARDBP, RIOK3, OXR1, TTC9,
EDN1, RAB37, TTC39A, BSN-DT, CREG1, ST6GALNAC4, FZD5, TBC1D25, MBOAT7, LOC100128264, PLEKHG5, PPP4R4, RELB, NECTIN3, MIR4658, PSMD9, TCL1A, UNG, LOC100506548, NXN, SLC38A10, ZBTB16, DRC5, CLDN5, SEMA3G,
LOC727710, SLC16A1, USP46, AURKAP1, GNG8, IFI27L1, STX2, MIR4745, LOC653160, SCGB2B3P, SNORD87, MIR23A, BTD, RBMX, FAT4, RASSF5, GAB2, DNMT3B, DPP3, OTOP1, SLC7A2, TUBA4B, LARP1B, SNX16, EVX1,
H4C16, CLEC4F, HDHD5, CXCR4, STRIP2, DLGAP2, MIR4316, EPX, TAS2R3, ADIPOR2, SLC26A4, PPTC7, TRIM71, LINC00685, PLCL1, RBM8A, NUAK1, C22orf39, MIR646HG, C4orf46, CHST1, HUNK, SEC23IP, LOXL3, KAT8,
VPS9D1, FBXO42, TAMALIN, KIF3A, TOE1, SNORA37, MIR1913, BHLHE41, CITED2, ZCCHC14, PPP1R26, CMYA5, ADCK2, OLFM2, NFIL3, PPA2, NUDT17, PCSK2, HOMER1, CNRIP1, RAB21, AQP11, ZNRF3, NAT14, MIER2,
RAB11FIP3, CCL1, TOR2A, KRT36, ZEB1, ZNHIT2, SNORD35B, CYB5R4, MIR1278, TRPM1, NRG2, SAMD8, MCM2, TMEM185B, PGCKA1, PAFAH1B2, RPL27, ARMC10, MIR548Z, HOMER2, ALKAL1, STAT5B, XYLT1, GLP1R, TIGD3,
CSPG5, TSLP, SNORA64, OTP, CADPS2, PRUNE2, EML2, LOC253039, NTSR1, PABPC1L, EFCC1, ACTG2, BTG2, ANKRD13D, ANO2, ELAVL3, OPRK1, IL6, SNORD61, KCTD6, MIR4743, PAOX, RNF114, TSPYL1, PSMA7,
FGF5, MUSTN1, PRKD2, AANAT, TMED2, TMED1, FN3KRP, ALDOC, AOC1, ART5, SLAIN1, NEU1, HIGD1A, MIR4694, ALOX5, SEC61A2, TUBB2B, FKBP11, MOCS3, OR2T1, FCRLB, NRGN, SP9, SRM, RTF1,
SLC5A3, PRKAG2, MAMLD1, BDP1, TESK1, GREM1, LOC100507034, BMP2, COG3, SNORD54, SNHG32, RAB11A, TMEM61, INAFM1, HCN2, SIX6, RDH10, CAMK4, GPR101, CDK19, OGFRL1, PCDHAC2, HEXB, TMEM266, LAPTM4B,
MOB3B, RNF24, MXRA7, ERP44, LLGL2, CHRND, HSPA1L, MGC12916, ZDHHC22, MIR1279, CDC14B, PRRT3, NPL, WDR77, DAB2IP, TRAPPC4, GRN, TXNDC16, CDH23, MIR3130-2, PVALB, LOC646471, SLC35F5, LARGE1, CCR6,
ATP5PB, H1-4, LRFN4, MIR3648-1, SAP30L, GPR50, TMOD4, CENPI, HSP90AA1, ENG, NXPH1, BARX2, CD164L2, RAB40B, BAALC, NKAIN2, MIR3173, FADS6, NPFF, OR13H1, CKS1B, NOTUM, CSNK1G2-AS1, LOC100131208, GABARAPL2,
SENP3, PARM1, SNORA81, LIPE, ZNF281, MIR449C, TBC1D2B, OSBPL3, ASPRV1, ARPC4-TTLL3, BAMBI, INSM2, SEC14L3, SLIRP-OT1, LOC387723, CACNG4, COX5A, FBXO31, INPP5A, SLC2A13, UBE2D1, GYS1, SNORD119, ECM1, PTK7,
EPN3, PCK2, CLCNKA, HDAC9, SRPK2, ZFYVE16, RNF19B, RNASE4, AHCTF1, RAB11FIP4, ST20-AS1, EIF1AD, MIRLET7B, SEPHS2, ZCCHC12, HBEGF, PUS10, JCAD, ID4, EPHA6, MIR4434, LILRB5, ARG2, ARIH2OS, LINC02716,
FRAT2, METTL23, NPFFR1, CTTNBP2, SLC35D3, SNORD50A, GET4, PMS2P3, MIR4706, ATP11C, MAGT1, SNORD73A, CNST, CCT2, PTPRZ1, REEP1, ING5, RPL7, ZBTB43, LRRC45, MIR22, AIFM2, SHBG, CNOT1, IRF4,
PSMC3IP, DNAH11, MORN5, NUBP2, SNORA72, MIR3663, LOC100506068, RBPMS2, NT5C, THAP3, TMSB4X, BDNF, ESAM, TMX4, PHLDB3, PHLDA3, NMT1, CCDC93, UBE2O, FABP1, VCAN, DDX46, MYBPC2, MIR3160-2, TM6SF1,
CNTROB, ST3GAL6, DKC1, SNORD58C, STX4, FSD2, MIR1248, CTNND2, SNORD69, CLDN11, RGP1, ZNF575, ACSL4, GADD45B, PDE5A, RAB43, PGGHG, DRAXIN, H2BC11, HELZ2, RAMP1, SDK1, FRAS1, PLCG2, ABAT,
PDE12, EDA, LOXL1, HIC1, C9orf85, TOMM40, HID1, INSM1, DYSF, VSIG8, LOC100130148, TGM2, LOC732275, PSMB3, LRRN4, TUG1, FOS, CDC27, RAVER1, ARID5A, GCAT, ANKRD36BP1, ATG12, RAET1G, LINC00261,
HIRA, ARL4A, FRMPD1, H3C2, BSX, INPP5F, SNORD48, SH3GL3, COPRS, F13A1, SLC25A25, ZBED4, LSG1, RP1L1, DISP2, KCNJ4, FLVCR2, CD1D, FXR2, SMARCB1, TSEN54, PIK3C2B, STON1, WDR62, MIR548C,
HEATR5A, CBX5, SHC1, ATP2C2, NKX2-4, MIR155HG, KAT5, MIR324, CTNS, LOC100128531, TLCD3A, RALGPS1, VAMP3, TNFRSF13C, DUSP12, APBA1, CX3CR1, FAM219A, TTC3, IL1RAPL2, PLEKHG1, SERPINE1, TSFM, PRSS35, RRAGC,
MIR1304, DCLK3, SNTB1, IQGAP2, DDIT4, DACH1, ODAD1, C9orf152, POLR1A, GFRA2, TLN1, SHOX, C1orf94, FHOD1, TBC1D3F, TMC3, PPP1R14C, SERPINC1, DNAJC4, GRIA2, NEU4, GTF2F2, TRABD, CALB2, DUOX2,
EPHB1, CCNYL1, OSGEP, TXNL4A, DDX24, LOC100129534, MIR454, LOC283761, NOS1, PER1, C15orf62, HASPIN, XRN2, CADM2, MIR3656, IL11, PRELP, SHANK3, EMILIN2, SLC25A11, FOXN3, LGI2, CYFIP1, ANKRD28, B4GALT2,
EEF1B2, CLK4, PCDH17, ALDH6A1, UBR3, SNORA63, CHMP2A, CCT6A2P, SLC1A1, FGF17, ZNF521, POU3F3, DACT3, KLHL11, RDH13, ANKMY2, AGTR1, FAT2, SNORD83B, MTFR1, MIR210HG, CDKN1C, IGLON5, SLC6A20, CD24,
RUNDC1, ROBO2, STMN3, IP6K3, RHBDL3, DUS3L, ZNF185, JMJD6, RXFP3, GRID1, RBBP5, TSSK3, LRRN4CL, PAX4, TAF7, FBRS, SCGB1D2, ATP6V1C2, ARIH2, LOC645676, LOC730227, SNORA53, RHBG, BFAR, IGFBP1,
DNAJC5, RRP12, MCIDAS, C5orf22, LINC00472, VEGFB, MARVELD2, RTL8A, JAM2, POLR2E, GNMT, RANGRF, SNORA36B, UGDH, NPRL2, WWTR1-AS1, DENND5A, CST9, DMWD, MIR665, FOSB, TMEM239, EFEMP2, HRC, SEC23A,
SCTR, GPR137C, FZD7, NPLOC4, MPP2, SLC60A2, MIR23AHG, IL6R, SUFU, MIR1277, RTL8C, VWA3B, CXCL16, SCN4B, TBC1D10B, LUZP1, GJA3, HNRNPA1, LOC284801, FLJ41484, NCOR1, TNFAIP8L2-SCNM1, ID3, MIR1253, FTSJ1,
MIR1282, GRIN3A, MAPK4, ZNF394, IRS4, CREB3L1, H4C9, GRWD1, SERPINB9, GCC1, STK17B, ZNF771, WDFY2, SLC30A10, CARD10, ST20, SYNGR1, TAX1BP3, KCNRG, C3orf70, DPYSL2, LOC254559, PCP4, STXBP5L, SOX7,
FOXI3, TSPAN5, SNORD35A, CIRBP, UBTF, HES7, PPY2P, SERHL2, PCDHGC5, TBX10, LOC286059, LRRC75A, ADSS2, SRGAP3, ALPL, HAL, TSC22D3, SUMO4, GEMIN4, NTN1, CYCS, GFER, CNNM2, NEUROG3, ZNF280C,
EBF4, EHD4, FOXQ1, SPI1, ADCK5, ZNF24, TBP, TMEM8B, TMEM120B, NCR3LG1, MAD2L2, KRI1, STON1-GTF2A1L, PTPN11, CHEK2P2, AMZ1, SPTB, KIAA2013, EML5, LINC02210, PCSK1N, GRB2, UBA52, STAG3, OR4M2,
PLXNB3, COX6B2, ADAMTS8, GJB2, EPHA3, SCGB1D1, KY, ANKRD13C-DT, SDK2, KCNAB2, LOC100130581, LILRA4, CSNK2A3, SLC7A8, SUSD3, SLC22A8, IL17REL, IER3, PIP4K2C, TAF6, MED11, LOC100506033, LOC400238, AMN, SLC46A1,
DNHD1, SNORD98, HS3ST6, SARAF, FAM181B, SNORD1B, LOC727677, BSPRY, UPF3A, DACT1, H2AC20, DMKN, LOC100128071, RNF4, WDR20, VEZT, CAMK2A, MIR624, HAPLN1, UNC5C, C11orf21, DNAAF3, TLCD3B, MIR3676, S100A6,
SNORD138, TBXT, SLC25A5-AS1, C2CD2L, QPCTL, CRYBB2, NOC4L, PPM1D, LOC100129316, MICALL1, C3orf18, LOC440925, CPEB4, SLC13A2, CRAMP1, SRPK1, COG7, LRRC3, SYAP1, SOWAHD, CALR, MPPED2, TMA16, F11R, LYPLA2,
DPF2, SEZ6L, PCDH10, RTN2, MYL12B, HRK, RGS2, SNORA61, SNORD51, LOC100306951, PDGFRA, CDC73, LCE4A, MIR4257, JPT1, LOC100507421, NDUFB2, PARVG, TMEM235, NTF4, DNAJC3, C1orf52, RMND5B, PTOV1, KIAA0513,
C10orf95, RETREG1, BAALC-AS2, PCBP4, NEFL, COX6A1, NHSL2, FOLR1, OR4Q3, POLR3H, MIR626, MIR3913-1, PLXNC1, FOXD2-AS1, CCN1, CACNA1C, KCNK4, INSIG1, ADAMTSL3, TNFSF9, MRPL28, HCFC1R1, BHLHE40, CCDC184, PIN1,
CAAP1, MIR1185-1, SOWAHB, IL4, SLC6A17, LOC388588, KCTD12, SNORA54, MCM7, SPRY1, P2RY1, SNORD124, LPL, LOC100505918, TMOD1, TCF20, GPR157, FAM201A, NFKBIE, MIXL1, DHRS13, CCDC17, SCIMP, YJEFN3, SETD1A,
ADCY9, PRSS56, TFCP2L1, TMEM171, MYCNOS, TMEM198, ST6GAL1, TSPAN32, LINC00229, MIR1228, CORO1A, TMSB10, TRMT5, MIR34A, MIR503HG, PIK3CD, DMPK, RECQL4, LOC255480, TOPORS, CD34, SLC7A6OS, SNORA18, NOG, MIR424,
LOC100134259, PRLR, TRIM67, SPATA2, PEDS1, SLC38A6, PCYOX1, RGS4, IL3RA, TMC6, EXOG, SHANK1, SNRPD2, ZNF48, TIAM1, AMER2, OC90, PLEKHO1, PEX13, SEC61G, MAPK9, CCDC177, SMIM29, NUDC, LORICRIN,
PSMG3-AS1, PSMG3, CHLSN, UNC119, MIR4672, CRLF1, GINM1, MIR4521, VWA1, GPR179, PNRC2, DGKI, SCARNA18, ANO9, XKR4, FNDC4, TRAF5, UQCRBP1, P4HA2, H1-2, MAP1S, THAP2, PPM1K, DAGLB, BSN,
DAPK3, INPP5K, TMOD2, ATP2A3, AJUBA, HHIP, ADHFE1, UNC93B1, NPBWR1, PHYHIPL, H2AC11, SYNE3, CYS1, GPN2, TRIB2, VPS4A, POLB, GLYR1, TOP2B, PTGS1, TBC1D3, RAB33B, CNFN, KIAA1958, FERMT3,
RPS25, OGG1, PODNL1, PEX11B, YTHDC1, DROSHA, M6PR, ZFC3H1, AP3M1, DCAF7, MEG8, DMBT1, TBCC, PPP1R3F, MLLT10P1, LOC100134713, SELENOO, MIR196A1, JUN, TREM2, CISH, GUCY1A1, MMP16, DENND4B, MAN2C1,
HEY1, SNORD100, CTSE, UTP23, LOC283731, H2BC17, TOX, PRPF31, DOCK5, ATP6V0A1, PRR16, USP32, EPO, SNAPIN, LDOC1, MIR503, ZDHHC14, ZNF865, SULF2, LHFPL4, SRD5A2, SNORD38A, SNRPD1, SNORD32A, ARHGAP45,
MIR4638, ANLN, RANBP17, INKA1, TMEM200C, ALOXE3, CHGB, SLC25A5, SNORD30, GDAP1L1, DDAH2, MIR3655, TFPT, LOC100505783, SPAG9, PLPPR1, MINPP1, LCE1B, GPRASP1, SNORD29, SNORA80E, FREM3, PPY, CRX, NDUFS1,
AOC2, LOC100129196, CDK17, ZMIZ2, NKX1-2, MIR150, SLC6A4, PIK3AP1, MIR4442, C1orf122, SNORA27, MYO1D, PPM1L, GSN, PRKRA, DLL1, CHCHD2, SNORD15B, NR0B1, MIR30C1, ROR2, KTI12, TRIM24, RABEP2, NASP,
FLT3, MCTP1, PDHA1, DENND10P1, CNPY4, ARGFXP2, GPC2, AKR1C1, MSH2, PISD, TH, SNORD20, LOC100288123, WNK3, SNORA10, ID1, IER5L, JUNB, SPOPL, ADRA1A, NEFH, NIBAN1, RSPO2, WWC3, BANF1,
SNORD56, SSC5D, SLC9A5, SNORA36A, GADL1, CBX8, SCUBE2, TSPAN12, DLGAP4, PHF20, SEPTIN1, RUNDC3A, PRKAR2B, SOX15, MAPKAPK3, INTS13, HECA, STX5, POU4F3, ANKRD9, ATP8A2, PIP5K1B, GABRP, EXOSC6, HSBP1L1,
PPARD, CDR2L, RGS7BP, MAGI3, HSDL2, MANEAL, MIR329-2, ELL3, EML6, EFCAB14, VPS13C, AMOTL1, MRPL27, DOK6, GADD45A, CRTAP, WNT9B, ZNF250, LOC100505815, GPR148, OSER1, SCAP, SOAT1, TMPPE, HNRNPA1P10,
LOC401463, MIR215, SLC16A10, ZBTB8A, SIRT1, SMOC1, PANX2, MIR140, PRPF3, SNORA56, CBFB, FNDC5, HS3ST3B1, KCTD13, WDR74, SOS2, TNFRSF6B, ABHD12, PLAU, NSMCE4A, LHFPL7, ITPRID2, SNORA44, GCOM1, PTCD3,
RIMS4, CYTL1, SLC67A2, LOC646576, VSIG10L, SNORA80B, CARTPT, FIZ1, BCL3, DGKE, USF1, SPSB3, KRTCAP3, SNORD83A, GRM8, BMP7, PLEKHG4, DESI1, MARK1, NEIL2, MIR4649, SNORA55, MLF2, WFDC1, FBXL13,
SLC7A14, ZNF674, BMP4, TSPAN33, LOC100505483, LCE6A, ADM, CDKL5, DLEU2, MATCAP2, SNORD31, TMC4, PTPRA, LEFTY1, CFAP58, TOP1MT, SYCE1L, RFX1, POLD1, ANKRD13C, RMRP, ABCD3, TPRG1L, MIR4687, THAP8,
GPX2, MIR664A, PAX6-AS1, LIPG, MRPS6, GP1BB, MIR570, MAP3K3, MARK3, BRINP3, FGF4, CECR2, VHL, FLT1, BZW2, ANOS1, SNORA40, LOC286437, ANKRD16, A4GALT, CDKN1B, H3C12, ACHE, ABL2, CDC20B,
TMEM215, DDIT3, MIR3130-1, MGAT4A, MIR3160-1, MIR3193, EMC6, H2BC5, GDF15, ARK2N, PTGER4, SNAP25, HLA-E, LOC148189, DSE, SNAPC2, MIR194-1, RGS6, SNORA33, UBE2V1, HMGN2, CEP131, GGTA1P, ZNF778, ZNF821,
SYT14, HACL1, C1orf174, AIF1L, ARMC5, TP53BP1, HSPA12B, CMTM8, ALDH9A1, VILL, CADM4, LOC144481, GARIN1A, NEXMIF, DDX51, SLC32A1, CDH11, RAB3GAP1, MAN1A2, FNDC11, PSMC4, NXT1, NAV2, AKTIP, AP3S1,
FGFR1OP2, IRF6, ZBTB7C, WIPI1, CAMKV, HECTD1, ENTREP1, PLCH1, CD247, MIR3907, MIR300, TFB2M, FASTKD5, FBXO22, SLC2A4RG, MT2A, UBE3A, CREB3, LOC100130705, SYNGR3, ZNF584, ABCA7, MIR638, ALCAM, GPR135,
PIGF, MIR3189, ATRX, ANKRD34B, LOC100129550, RGL2, MCM9, HADHB, PHAX, TMEFF2, VAX2, SLC6A3, HIF3A, FBH1, HSF4, MIR206, RAMP3, SLIT1, PTPRH, ACOT7, IK, DPM1, MIR105-2, HOXB5, SLC67A1-AS,
ACBD4, BCL2L13, SAA3P, FOXD2, LOC100133461, SCRN2, TRIM14, MIR634, NFAM1, MIR340, PTPRT, PLD2, VSTM4, TRPT1, PSMD5, CRABP1, MKX, SCARNA5, RNF216, LOX, ZZZ3, SOD2, SCNN1G, HECW1, LOC100128946,
ARL6IP1, LOC389247, IL21R, TCHHL1, STIM1, EPHA5, SERINC3, PIP4P1, IDI1, CLTCL1, CASKIN2, OTOP2, ARFGEF3, G6PD, KIF1B, SLC39A14, IQCN, KCNA7, ANG, TMEM50B, COQ2, FGF11, DNM3, CD58, B3GALT4,
MAN1C1, ANXA4, PACS1, LOC100144602, TMCC3, NUDT22, THOC6, LIF, FOXS1, PTPN5, MIR4763, BICC1, ASL, POLR3K, ERVK13-1, CSMD2, RPL14, ESRP1, SAP25, NOA1, HES1, SNORA62, MPPED1, DYNC1I1, GLI3,
MIRLET7A1, LOC286002, ADAMTS2, IFFO1, C11orf68, PPP2CB, PRKX, GLIPR2, ANKRD13B, NPHP4, GAS2L1, LOC100126784, RFPL2, ANO1, DUSP23, SLCO5A1, ARHGAP22, PPL, SNORA71B, SNORD19B, HTR5A, CFAP126, S100A7, SELENOT, THBD,
SNORD21, PRG3, PTCH1, ISLR2, ACOXL, SCGB2B2, SANBR, KIAA1217, OTUD1, KCNH8, PSMB6, TRIR, PCOLCE, LOC100506779, MYL7, PURA, SP8, TADA3, LRRC14, CTSB, GSC, TENT5A, RNF139, CNOT3, RNF167,
COMMD8, TMTC4, IFI27L2, DNAI1, CDCA2, SHROOM1, SLC35G2, SCN3B, SOX3, SLC27A5, PTGER2, CECR3, DEFB136, SHROOM2, BACH1, SOBP, EIF2AK1, NRG1, LOC100507567, PRND, AP5Z1, TRPV1, ARHGAP30, USH1G, ISL1,
MANBA, VGLL3, TUBD1, SNORD117, NGFR, PLCL2, IL12A, AP2S1, MPST, MIR3945, PNMA2, UBOX5, PHLDA2, MIR4461, RBM27, MBNL3, RAB5IF, ARL9, SLC50A1, NAALAD2, MT1X, APEH, PLCD3, PSMB1, MRGPRD,
LRP4, MAPK1IP1L, LIN52, ATG2B, MIR337, DBI, DLST, NEBL, LRIG2, TIPE2, POU5F1P4, APCDD1, BACH2, GALNT13, UQCRC2, ATP8B3, EPHA4, FAM199X, SNORD10, GNAT1, ROBO3, RSPO4, MIR4429, TBC1D4, MIRLET7F1,
TIMM13, COL26A1, RMDN2, CFAP44, TBC1D14, TACR1, SENP3-EIF4A1, APEX1, RPS6KB1, ADAM19, KAT14, SLC7A6, LOC440461, S100A4, GAB1, GRTP1, CPLX2, TRIM25, RAB25, NR4A2, SNCA, CABP1, IGLL5, PLA2G15, LZTS3,
TTC21B, HPSE2, LRP2, OAT, ERCC6L, AGBL1, HADHA, NAGLU, DLL4, SGPP1, NEURL3, SNORD22, HS6ST3, PIP5K1A, COL12A1, AFTPH, ILDR2, IQCJ, EPHA8, SNORD34, KLK10, HPD, DCAKD, MIR551A, MYRIP,
GNRHR2, MIR301A, MAVS, CANT1, SNORD99, EPB41L5, MIR3687, PTPRN2, MIR3665, SLC27A2, SYT3, SAP30L-AS1, ERMP1, KREMEN1, CDAN1, DGCR5, PDCD6IP, PHF12, SLC25A38, TMC8, RNASE1, ETHE1, VGLL2, DNM2, PDRG1,
LOC155060, DNER, MMD2, RNF39, NIM1K, RELN, F5, SNORA4, GNAS, CR1, MUTYH, SLITRK2, CCSAP, SENP8, AURKB, IQCJ-SCHIP1, MAP3K21, GPAT3, TSTD1, MIR4683, LOC100129845, CXXC5, RNF152, SLC12A6, GRSF1,
CLSTN2, LARP1, ESX1, LOC100271836, DUOXA2, TBC1D9B, ARRB2, TP53I13, HLA-DPB2, LOC100128977, NRBP1, LOC401588, IL10, CDS1, ROCK1P1, ADARB2-AS1, LMBR1, GAB3, NHS, ACAN, MYZAP, CHST13, MIR3187, HBQ1, LOC728758,
ITIH5, KIF5C, SNORA68, MIR329-1, RASSF3, RSPH9, MDP1, CERS1, PIK3R1, BNIPL, NEUROG1, IFT140, COLEC12, LOC100653515, TAF9, CYB561D2, LRIT2, TSPAN13, DDRGK1, IDH3A, STUM, PCDH7, MEGF9, BBC3, VSTM2A,
GBA2, KLK3, OTOS, ST20-MTHFS, SNTA1, B4GALNT4, SNORD53, KCNMA1, RUBCNL, ANKRD19P, GDF1, MIR1909, DCAF15, XRCC6, SNAI2, AQP9, GREM2, LCP1, SVEP1, NPTXR, KLK4, WRAP53, NEUROG2, ANKRD63, H2BC21,
CLK2, NDUFA2, SS18L1, INVS, PDXDC1, DNAJB9, CALML5, SLC25A48, LRRC47, COL15A1, PGP, ODF2, LOC100505876, P4HB, ALOX15, RRP36, PDE4A, CRLF2, LOC100009676, RAB11B, MIR103A1, ATXN7L3, ENTREP2, SLC25A32, SNORA41,
FOSL2, CDK5R2, GOLGB1, SMAD7, H3C10, RNF34, LINC00159, NKX2-2, LINC00311, ACTL10, CMPK2, LRATD2, TBX5, SNORD86, TRIM52, ING2, PDLIM3, TTC36, NKX3-1, PRKAR1A, RPS3A, CHPF, NR2E3, SCNN1B, MIR648,
SLC17A7, TRAPPC1, NTN4, RASSF10, LYSMD2, SYTL2, CD2BP2, EPS8L1, THUMPD1, CELF3, NOVA2, PBX3, NINJ1, MB21D2, PJVK, LOC100505716, PCDHAC1, MAP1LC3B, SBNO1, NRIP3, BMERB1, AXIN1, TST, ZFAND1
